NR2C1 (nuclear receptor subfamily 2 group C member 1)
Homo sapiens, ChEA3 tissue library, other lower GI

Content: genes co-expressed with the factor in samples of this tissue

Co-expressed genes (300):
POLI, FAM76B, TAS2R20, TRMT13, SFPQ, IFT80, TTC14, CTD-2623N2.3, MYSM1, ETAA1, RNF146, GOPC, DCAF17, BBS10, CHORDC1, MSANTD2, CCDC82, FAM199X, TRAPPC6B, PEX3, MTX3, SPDYA, CATSPERE, THOC1, DIMT1,
AACSP1, ZNF326, SRSF10, SLC25A36, EFCAB7, BIVM, RP3-468K18.6, CBFB, GNPDA2, DPY19L2P1, PAN3, CTC-493P15.2, RCOR3, ZNF248, WDR5B, ORMDL1, CGGBP1, BMI1, ZDHHC17, TIGD7, TIA1, WDR35, ZBTB26, CLK4, ZBTB6,
AC008914.1, CALM2P2, TRIM60P18, FPGT, CLK1, RPE, ARL6, CCNJ, TDRD6, NAALAD2, ZBED8, VN1R83P, AC069282.6, TUBE1, CYYR1, CTD-2331H12.5, KATNBL1, ZBTB1, PCMTD1, GOLGA8J, MTERF3, RANBP6, ZBTB33, PRPF39, ZNF107,
FGFR1OP2, RBM45, TRUB1, RP11-64D22.1, LRRC70, PURB, CCNC, LONRF1, NFYB, BCLAF1, RP11-526D8.11, RP13-210D15.8, DPY19L2, LYSMD3, PCNP, SYNCRIP, BNIP3P17, NUFIP2, GOLT1B, ZNF10, NXT2, POLG2, FBXO11, ZNF182, ALG6,
DMTF1, DHX36, FOXD4L5, RP11-724O16.1, SMARCAD1, ZFP69, ZRANB2, SPCS3, LARP4, VCPKMT, SLC25A40, ZNF572, TRAPPC13, TRNT1, PARPBP, CEP85L, MICU2, SPIN3, GTF2A1, ZNF770, ANKRD13C, PDE6C, LZTFL1, COPS2, ZNF597,
PCMTD2, RBAK, CTAGE7P, GTF2H2C_2, SPATA2P1, CHIC1, FAR1, ZFYVE16, ZNF354C, DCUN1D4, CARF, ATG4C, CBR4, METTL4, TMEM263, RP11-488L18.4, EIF4EP1, ZNF655, MINDY3, PMS1, RP11-474D14.2, IKZF5, ZNF781, DDX6, FMR1,
RNFT1, RP4-800G7.3, RP11-517P14.7, EPM2AIP1, AC008746.5, UFM1, SMC5, B3GALNT1, ZNF117, ERGIC2, AC007000.10, LIG4, IGIP, SMC6, ZNF25, TAS2R14, PTAR1, IPO7, ARPP19, MBTD1, RP11-192M23.1, XPO1, TGDS, ZNF680, DYNLT2,
CCDC117, UBA5, ZNF24, RP11-397J20.1, MANEA, TP53INP1, ZFP2, APPBP2, TASOR, CPSF6, MBLAC2, AP1S2, STAM2, CTD-2561J22.2, ELOCP19, GLMN, GPR135, RP11-110I1.5, PPP1CB, SRSF6, QKI, DDX17, TRPC1, UBA3, OSTCP1,
TMEM167A, SOCS4, MIS12, RFXAP, BIRC2, ZNF253, ZFP28, FAM8A1, MIER1, IMPACT, RP3-382I10.7, ZNF449, RP11-611L7.2, SAR1A, RP11-562I5.1, FANCL, VPS26A, SCOC, NOXRED1, CREBZF, NDFIP1, ZNF92, SLC66A3, SLC68A2P, CDC7,
RP11-586E1.1, TBC1D15, YAP1, ZNF300, RAD23B, TAS2R6P, TLCD4-RWDD3, TMEM123, LRRC39, ZNF443, CTD-2062F14.2, KLHDC1, SIRT1, RWDD4, RBM26, STXBP3, RP11-242D8.2, USPL1, ZNF146, ABCA11P, SMIM13, KLHL7, TMED10, RP11-255H23.5, PPWD1,
G2E3, GPCPD1, GPR180, SNX14, PAIP1P1, ZNF83, HAUS6, MARCHF7, DSCC1, C10orf88, RP11-30L15.4, HECTD2, SLC22A16, SETDB2, ZNF84, ZNF181, ZFP1, AGL, SAXO6, PMP2, PRPF40A, ZBTB11, DCAF16, RP11-536L3.4, YWHAZP4,
GOLGA8N, EMC2, RP11-258C19.4, TMX3, PDIK1L, ZNF624, UBE2K, UHMK1, SS18, PRPS1P2, DENR, ZMYM5, CLHC1, ZNF726, SYCP2, INSL4, TVP23B, TEX30, ZNF878, RANP4, ZHX1, CRYZP1, RP11-326C3.16, DCD, IMPG1
